mmu-miR-301a-3p
Mus musculus, RegNetwork

Targets (860):
A630012P03Rik, Aak1, Abca1, Abcb7, Abcc5, Abhd3, Abi2, Abraxas2, Acbd3, Acbd5, Acer2, Acsl1, Acsl4, Acvr1, Acvr1c, Acvr2a, Acyp2, Adam10, Adam12, Adam23, Adamts18, Adamts20, Adcy1, Adcy2, Aff1,
Afg3l2, Agfg1, Agl, Ago1, Ago4, Agrn, Agtr1a, AI837181, Ak4, Akap1, Akap7, Alkal2, Ankib1, Ankra2, Ankrd12, Ankrd28, Ankrd44, Apcdd1, Appl1, Ar, Arap2, Arfgef1, Arfip1, Arhgap1, Arhgap12,
Arhgap21, Arhgap24, Arhgap35, Arhgef12, Arid4b, Arid5a, Arih1, Arl6ip1, Arl8b, Arpp19, Arpp21, Arrdc3, Arx, Asxl2, Atf7, Atg14, Atg16l1, Atp10b, Atp11a, Atp2a2, Atp2b2, Atp6v1b2, Atp9b, Atrn, Atrx,
Atxn1, Atxn1l, B230219D22Rik, B3galnt1, B4galt5, Bach2, Bahd1, Barhl2, Baz2a, BC003266, BC017647, BC030336, BC031353, BC057022, BC065397, BC094916, Bcap29, Bcl11a, Bcl2l11, Bex4, Birc6, Blcap, Bmp5, Bmpr1b, Bmpr2,
Bnip2, Bptf, Brwd1, Brwd3, Btaf1, Btbd10, Btbd3, Btbd7, Btf3l4, Btg1, C1galt1, C2cd5, Cabs1, Cacna2d1, Cad, Calm2, Calu, Camk2n1, Camta1, Canx, Caprin2, Carmil1, Casd1, Cbfb, Cblb,
Ccdc126, Ccdc83, Ccdc85a, Ccdc88a, Ccna2, Ccnl2, Ccny, Cd38, Cd69, Cdc14a, Cdk19, Cds1, Ceacam13, Cenpo, Cep120, Cep170, Cerk, Cfl2, Chd9, Chic1, Chmp3, Chmp4c, Chst1, Cited2, Clcn3,
Clcn4, Clcn5, Clec4a3, Clock, Cltc, Cluh, Cmpk1, Cnep1r1, Cnih1, Cnot1, Cnot2, Cnot4, Cnot7, Cnr1, Cntn4, Col19a1, Cpeb1, Cpeb3, Creb1, Csf1, Csmd1, Csnk1g1, Csnk2a1, Cstf3, Ctps1,
Cul5, Cxcl13, Cxxc4, Cyld, Daam1, Dazl, Dcbld2, Dcp2, Dctn6, Dcun1d3, Ddhd2, Ddx6, Degs1, Dennd10, Dennd1a, Dennd4c, Dennd5a, Dgke, Dicer1, Dip2a, Dip2b, Dip2c, Dipk2a, Dlc1, Dlg2,
Dll1, Dlx5, Dmtn, Dnajb11, Dnajc18, Dnal1, Dnm2, Dock3, Dpysl2, Dsel, Dynll2, E2f2, E2f7, Eda, Edem1, Eea1, Eed, Efnb2, Eif4e2, Elavl4, Elk3, Elp3, Endod1, Enpp1, Enpp5,
Eogt, Ep300, Epc1, Epc2, Ephb4, Eps15, Erbin, Erc1, Ereg, Erich3, Errfi1, Etl4, Etnk1, Ewsr1, F13b, Fam120c, Fam13a, Fam20b, Fam234a, Fam43a, Fam53b, Fastk, Fbxo11, Fbxo28, Fbxo48,
Fcrla, Fermt2, Fgf7, Fibin, Fmr1, Fndc4, Fosl2, Foxf2, Foxg1, Frmd6, Fstl5, Fubp1, Fut9, Fzd4, Fzd5, G0s2, G3bp2, Gadd45a, Gap43, Garem1, Gca, Gda, Gfod1, Gja1, Gjd2,
Gm15127, Gml2, Gnpnat1, Golt1b, Gpatch8, Gpcpd1, Grb10, Grm7, Gsap, Gsc, Gse1, Gtf2h1, Habp4, Hadhb, Has2, Has3, Hat1, Hbp1, Hbs1l, Hdac2, Hecw2, Heg1, Hhex, Hivep1, Hivep2,
Hjv, Hlf, Hnrnpr, Hoxa3, Hoxa5, Hoxb3, Hprt1, Hrk, Hs3st1, Hs3st5, Hspa4, Hspa4l, Htr5a, Idh1, Ier3ip1, Igf2bp1, Ikzf4, Ikzf5, Il19, Il6st, Immt, Impdh1, Inhbb, Ino80, Insyn2b,
Ipcef1, Irf1, Isx, Itga9, Itpk1, Itpkb, Itpr1, Itpripl2, Itsn2, Jade1, Jagn1, Jakmip1, Jarid2, Jcad, Jph3, Jtb, Kalrn, Katnbl1, Kbtbd8, Kcna1, Kcna4, Kcnj10, Kcnq2, Kdm2a, Kdm7a,
Kit, Klf4, Klhdc8a, Klhl20, Kmt2a, Kmt2c, Kmt5b, Kpnb1, Lamp2, Laptm4a, Lclat1, Lcorl, Ldaf1, Ldhb, Ldlrad4, Lgalsl, Limd2, Limk2, Lin28a, Lipa, Lnpep, Lonrf1, Lonrf3, Lrch1, Lrig1,
Lrp12, Lrp2, Lrp4, Lrp8, Lrrc41, Lrrd1, Lrrtm2, Lsm11, Macir, Maf, Mafb, Magee1, Magel2, Maml1, Map2k1, Map3k12, Map3k14, Map3k9, Map4, Map4k4, Mapk1, Mapk10, Mapre1, Mapre3, Mark3,
Mat2b, Mb21d2, Mbnl1, Mbnl3, Mcam, Mctp1, Mdfic, Mecp2, Med12l, Med15, Meis1, Memo1, Meox2, Mex3d, Mfap3l, Mfsd2a, Mfsd6, Mgst3, Mid1ip1, Mier1, Mier3, Miga1, Miga2, Mindy3, Mir99ahg,
Mlec, Mllt10, Mllt6, Mmgt1, Mphosph9, Mpp3, Mpped2, Mreg, Ms4a4b, Mtcl1, Mtf1, Mtln, Mtmr12, Mtmr4, Mtus2, Mup1, Mup11, Mup2, Mup20, Mup3, Mup4, Mup5, Myb, Mybl1, Myh1,
Myl12b, Myo5a, Myt1, Myt1l, Naa30, Naa35, Naa50, Nacc2, Nap1l3, Nbea, Nckap5, Ncoa4, Ncstn, Ndel1, Nek9, Neurod1, Neurog1, Nf1, Nfatc3, Nfia, Nfib, Nfic, Ngrn, Nhlh2, Nlrp4c,
Nnat, Noct, Nol4, Nova1, Nox4, Npat, Npepl1, Nptn, Nptx1, Nr2c2ap, Nr6a1, Nrarp, Nrbf2, Nrp2, Nsd1, Nsd3, Ntrk2, Nudt10, Numa1, Nup153, Nup35, Olfml3, Olr1, Osbpl11, Osbpl6,
Ott, Otud4, Otx2, Pabpc5, Pafah1b1, Pak6, Palmd, Pan3, Pank3, Pate14, Pax9, Pbrm1, Pcca, Pcdh11x, Pcnx1, Pde1a, Pdgfra, Pdk4, Pea15a, Peli1, Phactr2, Phaf1, Phf12, Phf20, Phf3,
Phip, Phox2b, Pi4k2b, Pianp, Picalm, Piga, Pik3cb, Pik3ip1, Pip4p1, Pip4p2, Pitpnm2, Plaa, Plcb1, Pld2, Pmepa1, Polq, Pou4f1, Pparg, Ppp1r9a, Ppp2r1b, Ppp2r5e, Ppp6r1, Ppp6r3, Prkaa1, Prnp,
Prr14l, Prr5l, Psap, Psd, Psd3, Pten, Ptges3, Ptgfrn, Ptp4a1, Ptpn14, Ptpn22, Ptprd, Ptpre, Ptprg, Ptprm, Pwwp2a, Pxk, Pxylp1, Qki, Qser1, Qtman, R3hdm1, Rab1, Rab12, Rab14,
Rab30, Rab34, Rab5a, Rab5b, Rab9b, Rai2, Ralbp1, Rap2c, Rapgef4, Rasd1, Rasef, Rasgef1a, Rbbp8, Rbfox2, Rbm33, Rbsn, Rc3h2, Rchy1, Relch, Reps2, Rft1, Rfx7, Rictor, Rlim, Rmc1,
Rmdn2, Rmnd5a, Rnase2a, Rnf128, Rnf145, Rnf180, Rnf2, Rnf216, Rnf38, Rnpepl1, Ro60, Robo1, Robo2, Rpa2, Rpgr, Rsrp1, Rtca, Rtn1, Rtn3, Runx1t1, Runx2, Runx3, Rybp, S1pr1, Sacm1l,
Sall3, Samtor, Sash1, Saxo6, Sbno1, Sc5d, Scaf11, Scml4, Scn8a, Scrg1, Scrt1, Sec61a1, Sel1l3, Selenoi, Setd7, Sfmbt1, Sfpq, Sgcb, Sgk1, Sgms1, Sh3d19, Sik1, Sirt7, Sis, Skida1,
Skint9, Skp1, Slain1, Slc17a1, Slc24a2, Slc25a21, Slc25a32, Slc30a6, Slc35f3, Slc6a5, Slc7a11, Slc8a1, Slf2, Slk, Slmap, Smad2, Smad5, Smarcd2, Smchd1, Smndc1, Smoc1, Smoc2, Snap25, Snip1, Snn,
Snph, Snx2, Snx27, Snx5, Snx7, Socs5, Socs6, Son, Sos2, Sowahb, Sox21, Sox5, Sp1, Spag1, Spart, Spata2, Spdl1, Spen, Sphk2, Spire1, Spock1, Spopl, Spry4, Spty2d1, Srsf11,
Srsf2, Srsf7, St18, St6galnac3, St8sia3, St8sia5, Stam, Stard13, Stc1, Stim2, Stimate, Stk38l, Stox2, Stx6, Stxbp4, Stxbp5, Sulf1, Suv39h1, Svep1, Sybu, Syncrip, Syt2, Szrd1, Taf4, Taf4b,
Tanc2, Taok1, Tardbp, Tbc1d12, Tbc1d8, Tbcel, Tbl1xr1, Tcea1, Tcf4, Tdrd7, Tead1, Tent5b, Tesk2, Tex36, Tfcp2l1, Tgfb2, Tgfbr1, Tgfbr2, Thsd7a, Tiam2, Timp2, Tmem151b, Tmem50b, Tmem63b, Tmem9b,
Tmtc4, Tnf, Tnfrsf1b, Tnpo1, Tnrc6a, Tnrc6b, Tnrc6c, Tob1, Tob2, Togaram1, Tpp1, Trim2, Trim3, Trim37, Trmt11, Trp53inp1, Trp63, Trpc3, Trpc6, Trps1, Tsc1, Tspoap1, Tspyl2, Ttc39b, Tvp23a,
Twsg1, Txndc12, Txnip, Tyw2, Uba3, Ubap2l, Ubc, Ube2d1, Ube2d2a, Ube2d3, Ube4b, Ubl3, Ubn2, Ubxn2b, Ucp3, Ugcg, Ugt8a, Ulk2, Ulk3, Usp24, Usp32, Usp33, Usp47, Usp48, Usp8,
Uts2b, Vbp1, Vcf1, Vdac2, Vipas39, Vma22, Vps29, Vps36, Vps37a, Vps37b, Vsig10, Wasl, Wdr1, Wdr3, Wdr47, Wnt1, Wnt2b, Wwp1, Xiap, Xlr, Xrcc4, Ythdf2, Zbtb18, Zbtb33, Zbtb4,
Zbtb44, Zbtb7a, Zbtb7b, Zc3h7a, Zcchc14, Zcchc7, Zdhhc17, Zeb1, Zeb2, Zfc3h1, Zfp113, Zfp142, Zfp148, Zfp217, Zfp275, Zfp282, Zfp365, Zfp366, Zfp367, Zfp410, Zfp652, Zfp704, Zfp784, Zfp800, Zfp827,
Zfp91, Zfpm2, Zfyve26, Zhx1, Zkscan8, Zmat3, Zmym2, Znrf1, Znrf3, Zxdb
